Organism: Homo sapiens
Source: Human Phenotype Ontology gene annotations

Genes with this phenotype in their diseases (10):
- RTL1 (retrotransposon Gag like 1): Kagami-Ogata syndrome due to paternal uniparental disomy of chromosome 14 (ORPHA:96334, frequent)
- CDH11 (cadherin 11): Teebi hypertelorism syndrome 2 (OMIM:619736, 16/19)
- NAA10 (N-alpha-acetyltransferase 10, NatA catalytic subunit): Ogden syndrome (OMIM:300855, 1/8)
- FOXP1 (forkhead box P1): FOXP1 Syndrome (ORPHA:391372, frequent)
- TRPS1 (transcriptional repressor GATA binding 1): trichorhinophalangeal syndrome type I (OMIM:190350)
- EED (embryonic ectoderm development): Cohen-Gibson syndrome (OMIM:617561, 1/1)
- TWIST2 (twist family bHLH transcription factor 2): focal facial dermal dysplasia type III (OMIM:227260, 5/12)
- MEG3 (maternally expressed 3): Kagami-Ogata syndrome due to paternal uniparental disomy of chromosome 14 (ORPHA:96334, frequent)
- DLK1 (delta like non-canonical Notch ligand 1): Kagami-Ogata syndrome due to paternal uniparental disomy of chromosome 14 (ORPHA:96334, frequent)
- SCNM1 (sodium channel modifier 1): orofaciodigital syndrome 19 (OMIM:620107, 4/4)

Phenotype: Chin with horizontal crease
Horizontal crease or fold situated below the vermilion border of the lower lip and above the fatty pad of the chin, with the face at rest.
Identifier: HP:0011823
Synonyms: Chin with horizontal furrow; Chin with horizontal groove; Chin with horizontal sulcus; Horizontal chin skin cleft; Horizontal menton crease
Parent terms: is a Abnormality of the chin
